Disease: acrokeratosis verruciformis
Species: Danio rerio
Database: Alliance of Genome Resources disease annotations
Description: A keratosis that has material basis in mutations in the ATP2A2 gene.
Identifier: DOID:0050606
Synonyms: acrokeratosis verruciformis of Hopf; AKV; Hopf acrokeratosis verruciformis; Hopf disease
Parent terms: is a autosomal dominant disease; is a keratosis
Evidence codes: IEA electronic annotation

Associated genes (2):
- atp2a2b (ATPase sarcoplasmic/endoplasmic reticulum Ca2+ transporting 2b): implicated via orthology, IEA based on ATP2A2 (Hsa)
- atp2a2a (ATPase sarcoplasmic/endoplasmic reticulum Ca2+ transporting 2a): implicated via orthology, IEA based on ATP2A2 (Hsa)
